Organism: Homo sapiens
Source: GenCC gene-disease validity submissions

Genes (5):
- TTF2 (transcription termination factor 2): limited (autosomal dominant, PanelApp Australia) PMID:30022773
- TTF1 (transcription termination factor 1): moderate (autosomal dominant, PanelApp Australia) PMID:30022773
- DUOXA1 (dual oxidase maturation factor 1): moderate (semidominant, PanelApp Australia) PMID:29650690 PMID:31428054
- DUOX1 (dual oxidase 1): limited (unknown, PanelApp Australia) PMID:28633507 PMID:29650690
- SLC26A7 (solute carrier family 26 member 7): strong (autosomal recessive, Ambry Genetics); strong (autosomal recessive, PanelApp Australia) PMID:30333321 PMID:31372509

Disease: congenital hypothyroidism
Identifier: MONDO:0018612
